# normal tRNA guanosine N2-methylation

Organism: Schizosaccharomyces pombe
Source: PomBase single-locus phenotype annotations

A cellular process phenotype observed in the vegetative growth phase of the life cycle in which the posttranscriptional methylation of a guanosine residue in a tRNA molecule to form N2-methylguanosine is normal (i.e. indistinguishable from wild type).

Genes whose perturbation gives this phenotype (2):
- maf1 (RNA polymerase III-inhibiting protein Maf1): maf1delta (deletion, gel electrophoresis) PMID:37805140
- trm732 (tRNA methylation protein): trm732delta (deletion, cell growth assay) PMID:25404562

Identifier: FYPO:0007020
Synonyms: normal tRNA guanosine N2-methylation during vegetative growth; normal tRNA m2G formation; normal tRNA N2-methylguanosine formation
Parent terms: is a normal tRNA methylation
